# negative regulation of mitotic nuclear division

Organism: Xenopus tropicalis
Source: Gene Ontology annotations
Aspect: biological process
Evidence codes: IBA biological aspect of ancestor

Any process that stops, prevents or reduces the rate or extent of mitosis. Mitosis is the division of the eukaryotic cell nucleus to produce two daughter nuclei that, usually, contain the identical chromosome complement to their mother.

Genes annotated directly (1):
- nme6 (NME/NM23 nucleoside diphosphate kinase 6): involved in, IBA

Further genes annotated to more specific terms (14):
znf207, zw10, bub1, mad1l1, kntc1, bub1b, spdl1, zwilch, ttk, mad2l1, bub3, fbxo5, klhl22, tex14

Identifier: GO:0045839
Synonyms: down regulation of mitosis; down-regulation of mitosis; downregulation of mitosis; negative regulation of mitosis
Parent terms: is a regulation of mitotic nuclear division; is a negative regulation of cell cycle process; is a negative regulation of mitotic cell cycle; is a negative regulation of nuclear division
Regulates: negatively regulates mitotic nuclear division
Child terms with annotated genes: negative regulation of mitotic metaphase/anaphase transition (14)
